Organism: Schizosaccharomyces pombe
Source: Gene Ontology annotations
Aspect: molecular function
Evidence codes: IBA biological aspect of ancestor; IEA electronic annotation

Genes annotated directly (1):
- gdi1: enables, IEA; IBA

GO term: Rab GDP-dissociation inhibitor activity
Prevents the dissociation of GDP from the small GTPase Rab, thereby preventing GTP from binding.
Identifier: GO:0005093
Parent terms: is a GDP-dissociation inhibitor activity
